TG(20:3n6/14:0/20:4(8Z,11Z,14Z,17Z))
Homo sapiens, Harmonizome dataset HMDB Metabolites of Enzymes

Link: http://www.hmdb.ca/metabolites/HMDB53660
Set type: metabolite
Association: protein-metabolite associations by manual literature curation
Measurement: association by literature curation

Genes (34):
- APOA1 (apolipoprotein A1)
- APOA4 (apolipoprotein A4)
- APOA5 (apolipoprotein A5)
- APOB (apolipoprotein B)
- APOC3 (apolipoprotein C3)
- APOE (apolipoprotein E)
- CD36 (CD36 molecule (CD36 blood group))
- CEL (carboxyl ester lipase)
- CES1 (carboxylesterase 1)
- CETP (cholesteryl ester transfer protein)
- CPT1A (carnitine palmitoyltransferase 1A)
- CPT1B (carnitine palmitoyltransferase 1B)
- CPT2 (carnitine palmitoyltransferase 2)
- DGAT1 (diacylglycerol O-acyltransferase 1)
- DGAT2 (diacylglycerol O-acyltransferase 2)
- LIPA (lipase A, lysosomal acid type)
- LIPC (lipase C, hepatic type)
- LIPE (lipase E, hormone sensitive type)
- LIPF (lipase F, gastric type)
- LIPG (lipase G, endothelial type)
- LPL (lipoprotein lipase)
- MGLL (monoglyceride lipase)
- MOGAT1 (monoacylglycerol O-acyltransferase 1)
- MOGAT2 (monoacylglycerol O-acyltransferase 2)
- MOGAT3 (monoacylglycerol O-acyltransferase 3)
- MTTP (microsomal triglyceride transfer protein)
- P4HB (prolyl 4-hydroxylase subunit beta)
- PLB1 (phospholipase B1)
- PNLIP (pancreatic lipase)
- PNLIPRP1 (pancreatic lipase related protein 1)
- PNLIPRP2 (pancreatic lipase related protein 2 (gene/pseudogene))
- PNPLA3 (patatin like domain 3, 1-acylglycerol-3-phosphate O-acyltransferase)
- PNPLA4 (patatin like domain 4, phospholipase and triacylglycerol lipase)
- SLC27A1 (solute carrier family 27 member 1)
